Organism: Homo sapiens
Source: miEAA, GO Annotations indirect mature

microRNAs (612):
hsa-miR-3909, hsa-miR-197-3p, hsa-miR-3679-5p, hsa-miR-4766-3p, hsa-miR-5582-3p, hsa-miR-8070, hsa-miR-6501-3p, hsa-miR-6133, hsa-miR-3124-3p, hsa-miR-4435, hsa-miR-662, hsa-miR-548as-3p, hsa-let-7c-5p, hsa-miR-4270, hsa-miR-128-3p, hsa-miR-6782-3p, hsa-miR-3605-5p, hsa-miR-6500-5p, hsa-miR-3689a-3p, hsa-miR-526b-3p, hsa-miR-548j-3p, hsa-miR-5093, hsa-miR-149-5p, hsa-miR-136-5p, hsa-miR-188-3p,
hsa-miR-5009-3p, hsa-miR-149-3p, hsa-miR-4680-5p, hsa-miR-4740-3p, hsa-miR-615-3p, hsa-miR-5696, hsa-miR-4784, hsa-miR-874-3p, hsa-miR-4263, hsa-miR-5701, hsa-miR-372-3p, hsa-miR-3187-3p, hsa-miR-30d-5p, hsa-miR-488-5p, hsa-miR-4502, hsa-miR-3150a-3p, hsa-miR-1253, hsa-miR-19b-3p, hsa-miR-5010-3p, hsa-miR-3688-5p, hsa-miR-145-5p, hsa-miR-432-5p, hsa-miR-424-5p, hsa-miR-20a-5p, hsa-miR-6750-5p,
hsa-miR-6888-5p, hsa-miR-1233-5p, hsa-miR-6776-3p, hsa-miR-4793-3p, hsa-miR-182-5p, hsa-miR-483-3p, hsa-miR-138-1-3p, hsa-miR-190a-3p, hsa-miR-30b-3p, hsa-miR-1202, hsa-miR-6825-5p, hsa-miR-6856-5p, hsa-miR-4728-5p, hsa-miR-495-5p, hsa-miR-5690, hsa-miR-5584-5p, hsa-miR-211-3p, hsa-miR-134-3p, hsa-miR-377-5p, hsa-miR-301b-3p, hsa-miR-195-5p, hsa-miR-3691-3p, hsa-miR-3908, hsa-miR-34a-5p, hsa-miR-6833-3p,
hsa-miR-6880-5p, hsa-miR-519d-3p, hsa-miR-3666, hsa-miR-4267, hsa-miR-302c-3p, hsa-miR-1185-2-3p, hsa-miR-4714-5p, hsa-miR-646, hsa-miR-1976, hsa-miR-4457, hsa-miR-4478, hsa-miR-6821-3p, hsa-miR-1249-5p, hsa-miR-6778-5p, hsa-miR-3667-3p, hsa-miR-4797-5p, hsa-miR-4720-5p, hsa-miR-3925-5p, hsa-miR-5586-5p, hsa-miR-30e-3p, hsa-miR-3613-3p, hsa-miR-6767-3p, hsa-miR-142-3p, hsa-miR-96-5p, hsa-miR-4763-5p,
hsa-miR-4472, hsa-miR-215-3p, hsa-miR-548n, hsa-miR-6773-5p, hsa-miR-138-2-3p, hsa-miR-6879-3p, hsa-miR-548ba, hsa-miR-431-5p, hsa-miR-3663-5p, hsa-miR-103a-3p, hsa-miR-455-3p, hsa-miR-3158-5p, hsa-miR-320a-3p, hsa-miR-640, hsa-miR-1915-3p, hsa-miR-561-3p, hsa-miR-193b-3p, hsa-miR-548am-3p, hsa-miR-498-5p, hsa-miR-6516-5p, hsa-miR-141-3p, hsa-miR-129-5p, hsa-miR-7110-3p, hsa-miR-519b-3p, hsa-miR-372-5p,
hsa-miR-548ae-3p, hsa-miR-3179, hsa-miR-3934-5p, hsa-miR-5691, hsa-miR-340-5p, hsa-miR-203b-3p, hsa-miR-30a-5p, hsa-miR-6794-3p, hsa-miR-1237-3p, hsa-miR-1247-3p, hsa-miR-7850-5p, hsa-miR-765, hsa-miR-548ag, hsa-miR-627-5p, hsa-miR-4668-5p, hsa-miR-139-3p, hsa-miR-4726-5p, hsa-let-7e-5p, hsa-miR-4773, hsa-miR-155-5p, hsa-miR-5693, hsa-miR-766-5p, hsa-miR-6721-5p, hsa-miR-6501-5p, hsa-miR-4695-5p,
hsa-miR-346, hsa-miR-4639-3p, hsa-miR-4501, hsa-miR-2116-3p, hsa-miR-125a-5p, hsa-miR-4725-3p, hsa-miR-221-3p, hsa-miR-28-5p, hsa-miR-17-5p, hsa-miR-548bb-3p, hsa-miR-152-3p, hsa-miR-5571-5p, hsa-miR-3672, hsa-miR-125b-5p, hsa-miR-192-5p, hsa-miR-6513-5p, hsa-miR-6739-5p, hsa-miR-5581-3p, hsa-miR-634, hsa-miR-520h, hsa-miR-4789-5p, hsa-miR-2110, hsa-miR-6757-3p, hsa-miR-548e-3p, hsa-miR-664b-3p,
hsa-miR-6508-3p, hsa-miR-30b-5p, hsa-miR-30c-2-3p, hsa-miR-548d-3p, hsa-miR-1260b, hsa-miR-7113-3p, hsa-miR-877-5p, hsa-miR-4799-3p, hsa-miR-3173-3p, hsa-miR-449a, hsa-miR-6734-5p, hsa-miR-513b-3p, hsa-miR-6834-5p, hsa-miR-4264, hsa-miR-212-3p, hsa-miR-221-5p, hsa-miR-4469, hsa-miR-4328, hsa-miR-1825, hsa-miR-29b-3p, hsa-miR-8485, hsa-miR-31-5p, hsa-miR-4762-5p, hsa-miR-4633-3p, hsa-miR-6790-3p,
hsa-miR-329-3p, hsa-miR-6792-5p, hsa-miR-8081, hsa-miR-3194-3p, hsa-miR-4271, hsa-miR-924, hsa-miR-3681-3p, hsa-miR-767-5p, hsa-miR-548h-3p, hsa-miR-6796-5p, hsa-miR-21-5p, hsa-miR-548aq-3p, hsa-miR-6864-3p, hsa-miR-28-3p, hsa-miR-625-3p, hsa-miR-6814-5p, hsa-miR-548an, hsa-miR-205-3p, hsa-miR-1267, hsa-miR-205-5p, hsa-miR-4325, hsa-miR-1-3p, hsa-miR-3150b-3p, hsa-miR-6873-3p, hsa-miR-4441,
hsa-miR-4311, hsa-miR-887-5p, hsa-miR-4695-3p, hsa-miR-106b-5p, hsa-let-7b-5p, hsa-miR-3671, hsa-miR-5190, hsa-miR-4688, hsa-miR-3714, hsa-miR-6727-3p, hsa-miR-367-5p, hsa-miR-497-5p, hsa-miR-5702, hsa-miR-17-3p, hsa-miR-1185-1-3p, hsa-miR-6746-5p, hsa-miR-4726-3p, hsa-miR-4635, hsa-miR-6868-3p, hsa-miR-6875-3p, hsa-miR-9-5p, hsa-miR-509-5p, hsa-miR-8085, hsa-miR-215-5p, hsa-miR-450a-1-3p,
hsa-miR-6773-3p, hsa-miR-302c-5p, hsa-miR-4649-3p, hsa-miR-4252, hsa-miR-7156-3p, hsa-miR-570-5p, hsa-miR-1260a, hsa-miR-1271-5p, hsa-miR-4755-3p, hsa-miR-380-3p, hsa-miR-32-5p, hsa-miR-1179, hsa-miR-328-5p, hsa-miR-5589-3p, hsa-miR-6789-3p, hsa-miR-18a-3p, hsa-miR-30c-1-3p, hsa-miR-3972, hsa-miR-29c-3p, hsa-miR-181a-5p, hsa-miR-3191-3p, hsa-miR-7703, hsa-miR-4537, hsa-miR-298, hsa-miR-760,
hsa-miR-6742-5p, hsa-miR-15b-5p, hsa-miR-4713-5p, hsa-miR-26a-5p, hsa-miR-223-3p, hsa-miR-103a-2-5p, hsa-miR-3689b-3p, hsa-miR-4654, hsa-miR-4646-3p, hsa-miR-3171, hsa-miR-6809-5p, hsa-miR-1205, hsa-miR-512-5p, hsa-miR-580-3p, hsa-miR-2113, hsa-miR-6759-5p, hsa-miR-4701-5p, hsa-miR-3188, hsa-miR-449b-5p, hsa-miR-4480, hsa-miR-1304-5p, hsa-miR-5692a, hsa-miR-15a-5p, hsa-miR-6731-5p, hsa-miR-3064-3p,
hsa-miR-939-5p, hsa-miR-6836-3p, hsa-miR-6799-5p, hsa-miR-8073, hsa-miR-4279, hsa-miR-6073, hsa-miR-520c-3p, hsa-miR-4463, hsa-miR-320b, hsa-miR-6856-3p, hsa-miR-382-5p, hsa-miR-4659a-3p, hsa-miR-3154, hsa-miR-4676-5p, hsa-miR-4287, hsa-miR-4789-3p, hsa-miR-6131, hsa-miR-6753-5p, hsa-miR-575, hsa-miR-125b-2-3p, hsa-miR-6754-5p, hsa-miR-1343-5p, hsa-miR-1305, hsa-miR-3662, hsa-miR-7106-5p,
hsa-miR-6500-3p, hsa-miR-421, hsa-miR-199b-5p, hsa-miR-24-3p, hsa-miR-6807-5p, hsa-miR-6817-3p, hsa-miR-7113-5p, hsa-miR-3143, hsa-miR-34c-3p, hsa-miR-4772-3p, hsa-miR-383-3p, hsa-miR-3689c, hsa-miR-514b-5p, hsa-miR-628-3p, hsa-miR-3924, hsa-miR-6787-3p, hsa-miR-1273h-5p, hsa-miR-148a-3p, hsa-miR-532-3p, hsa-miR-513c-5p, hsa-miR-99a-5p, hsa-miR-676-3p, hsa-miR-563, hsa-miR-579-3p, hsa-miR-222-3p,
hsa-miR-541-5p, hsa-miR-5193, hsa-miR-548ai, hsa-miR-3152-5p, hsa-miR-6780b-5p, hsa-miR-4776-5p, hsa-miR-325, hsa-miR-6878-5p, hsa-miR-937-5p, hsa-miR-1178-5p, hsa-miR-150-5p, hsa-miR-130a-3p, hsa-miR-1184, hsa-miR-4768-5p, hsa-miR-5092, hsa-miR-302a-3p, hsa-miR-7160-5p, hsa-let-7f-2-3p, hsa-miR-4711-3p, hsa-miR-200a-3p, hsa-miR-6759-3p, hsa-miR-488-3p, hsa-miR-509-3-5p, hsa-miR-548f-3p, hsa-miR-4769-5p,
hsa-miR-6779-5p, hsa-miR-338-3p, hsa-miR-4301, hsa-miR-362-3p, hsa-miR-4296, hsa-miR-6822-5p, hsa-miR-4761-3p, hsa-miR-7158-3p, hsa-miR-6763-5p, hsa-miR-196a-5p, hsa-miR-548e-5p, hsa-miR-665, hsa-miR-3614-5p, hsa-miR-208b-5p, hsa-miR-6883-5p, hsa-miR-16-5p, hsa-miR-4659b-3p, hsa-miR-548az-5p, hsa-miR-6724-5p, hsa-miR-92a-3p, hsa-miR-4284, hsa-miR-3686, hsa-miR-520a-3p, hsa-miR-548ar-3p, hsa-miR-1183,
hsa-miR-3619-3p, hsa-miR-548x-3p, hsa-miR-29a-3p, hsa-miR-7706, hsa-miR-6747-3p, hsa-miR-324-5p, hsa-miR-4519, hsa-miR-518e-3p, hsa-miR-602, hsa-miR-6808-5p, hsa-miR-6788-5p, hsa-miR-5681a, hsa-miR-373-5p, hsa-miR-92b-3p, hsa-miR-454-3p, hsa-miR-519a-3p, hsa-miR-486-3p, hsa-miR-335-5p, hsa-miR-4503, hsa-miR-4721, hsa-miR-576-3p, hsa-miR-744-3p, hsa-miR-1256, hsa-miR-6797-5p, hsa-miR-491-5p,
hsa-miR-22-3p, hsa-miR-3616-3p, hsa-miR-4258, hsa-miR-1248, hsa-miR-4722-5p, hsa-miR-6077, hsa-miR-708-5p, hsa-miR-5007-5p, hsa-miR-6837-3p, hsa-miR-3975, hsa-miR-4265, hsa-miR-302d-3p, hsa-miR-98-5p, hsa-miR-107, hsa-miR-378a-5p, hsa-miR-8055, hsa-miR-4707-3p, hsa-miR-2467-5p, hsa-miR-576-5p, hsa-miR-5006-5p, hsa-miR-4703-5p, hsa-miR-1228-3p, hsa-miR-6770-5p, hsa-miR-3163, hsa-miR-520d-3p,
hsa-miR-19a-3p, hsa-miR-4735-5p, hsa-miR-301a-3p, hsa-miR-4642, hsa-miR-548ah-3p, hsa-miR-4685-3p, hsa-miR-7977, hsa-miR-1226-5p, hsa-miR-7159-5p, hsa-miR-514a-5p, hsa-miR-342-3p, hsa-miR-4322, hsa-miR-4722-3p, hsa-miR-4318, hsa-miR-218-5p, hsa-miR-208a-5p, hsa-miR-6736-3p, hsa-miR-5588-5p, hsa-miR-6771-3p, hsa-miR-4795-5p, hsa-miR-1266-3p, hsa-miR-6893-5p, hsa-miR-651-3p, hsa-miR-4447, hsa-miR-2355-3p,
hsa-miR-4640-5p, hsa-miR-6890-3p, hsa-miR-6733-5p, hsa-miR-485-5p, hsa-miR-6872-3p, hsa-miR-4524a-3p, hsa-miR-520b-3p, hsa-miR-4319, hsa-miR-6791-3p, hsa-miR-183-5p, hsa-miR-4418, hsa-miR-3929, hsa-miR-4671-3p, hsa-miR-199a-5p, hsa-miR-6764-5p, hsa-miR-6749-3p, hsa-miR-548z, hsa-miR-1277-5p, hsa-miR-3156-3p, hsa-miR-20b-5p, hsa-miR-4423-5p, hsa-miR-3139, hsa-miR-216b-5p, hsa-miR-26b-5p, hsa-miR-4779,
hsa-miR-607, hsa-miR-371b-5p, hsa-miR-373-3p, hsa-miR-652-3p, hsa-miR-6765-5p, hsa-miR-3913-5p, hsa-miR-588, hsa-miR-429, hsa-miR-5087, hsa-miR-3175, hsa-miR-6780a-5p, hsa-miR-130b-3p, hsa-miR-6743-5p, hsa-miR-3664-5p, hsa-miR-548c-3p, hsa-let-7a-5p, hsa-miR-1226-3p, hsa-miR-6845-3p, hsa-miR-6891-5p, hsa-miR-4742-3p, hsa-miR-210-3p, hsa-miR-140-3p, hsa-miR-337-3p, hsa-miR-940, hsa-miR-4799-5p,
hsa-miR-6828-5p, hsa-miR-423-3p, hsa-miR-6867-3p, hsa-miR-1827, hsa-miR-6785-5p, hsa-miR-500a-5p, hsa-miR-671-5p, hsa-miR-520e-3p, hsa-miR-302b-3p, hsa-miR-548s, hsa-miR-3649, hsa-miR-548aj-3p, hsa-miR-100-5p, hsa-miR-20b-3p, hsa-miR-6081, hsa-miR-34b-3p, hsa-miR-10a-5p, hsa-miR-519c-3p, hsa-miR-603, hsa-miR-583, hsa-miR-380-5p, hsa-miR-6829-3p, hsa-miR-6499-3p, hsa-miR-203a-5p, hsa-miR-216a-3p,
hsa-miR-548ac, hsa-miR-4295, hsa-miR-3674, hsa-miR-4648, hsa-miR-4662a-5p, hsa-miR-4294, hsa-miR-668-3p, hsa-miR-302e, hsa-miR-5011-5p, hsa-miR-1185-5p, hsa-miR-505-3p, hsa-miR-10b-5p, hsa-miR-6884-5p, hsa-miR-193a-5p, hsa-miR-6852-3p, hsa-miR-93-5p, hsa-miR-335-3p, hsa-miR-4733-3p, hsa-miR-4778-5p, hsa-miR-1304-3p, hsa-miR-616-5p, hsa-miR-6840-3p, hsa-miR-3941, hsa-miR-1281, hsa-miR-3162-3p,
hsa-miR-2054, hsa-let-7f-5p, hsa-miR-6809-3p, hsa-miR-6086, hsa-miR-6079, hsa-miR-6778-3p, hsa-miR-371a-5p, hsa-miR-4768-3p, hsa-miR-6838-5p, hsa-miR-6805-3p, hsa-miR-3065-5p, hsa-miR-4494, hsa-miR-3122, hsa-miR-6734-3p, hsa-miR-148b-3p, hsa-miR-591, hsa-miR-3942-5p, hsa-miR-4694-3p, hsa-miR-526b-5p, hsa-miR-548a-3p, hsa-miR-548az-3p, hsa-miR-2052, hsa-miR-504-5p, hsa-miR-601, hsa-miR-496,
hsa-miR-3151-5p, hsa-miR-4485-5p, hsa-miR-5088-3p, hsa-miR-186-5p, hsa-miR-513b-5p, hsa-miR-9500, hsa-miR-660-3p, hsa-miR-93-3p, hsa-miR-548t-5p, hsa-miR-552-3p, hsa-miR-3153, hsa-miR-106a-5p

microRNA set: Sin3 complex (GO:0016580)
